Set: wnt9b
Organism: Homo sapiens
Source: Harmonizome dataset GeneRIF Biological Term Annotations
Set type: biological term
Association: gene-biological term associations from literature-supported statements describing functions of genes
Measurement: association by literature curation
wingless-type MMTV integration site family, member 9B. The WNT gene family consists of structurally related genes that encode secreted signaling proteins. These proteins have been implicated in oncogenesis and in several developmental processes, including regulation of cell fate and patterning during embryogenesis. This gene is a member of the WNT gene family. Study of its expression in the teratocarcinoma cell line NT2 suggests that it may be implicated in the early process of neuronal differentiation of NT2 cells induced by retinoic acid. This gene is clustered with WNT3, another family member, in the chromosome 17q21 region. [provided by RefSeq, Jul 2008] (NCBI Entrez Gene Database, 7484)

Genes (12):
- CTNNB1 (catenin beta 1)
- FOXE1 (forkhead box E1)
- LRP5 (LDL receptor related protein 5)
- LRP6 (LDL receptor related protein 6)
- SOST (sclerostin)
- TIMP2 (TIMP metallopeptidase inhibitor 2)
- WNT1 (Wnt family member 1)
- WNT2B (Wnt family member 2B)
- WNT4 (Wnt family member 4)
- WNT5A (Wnt family member 5A)
- WNT7A (Wnt family member 7A)
- WNT9B (Wnt family member 9B)
